# hyperekplexia 1

Organism: Mus musculus
Source: Rat Genome Database disease ontology annotations
Evidence codes: IAGP association of genotype and phenotype; ISO sequence orthology

A hyperekplexia that has material basis in heterozygous, homozygous, or compound heterozygous mutation in the GLRA1 gene on chromosome 5q32.

Genes annotated directly (2):
- Glra1 (glycine receptor, alpha 1 subunit): IAGP from MouseDO; ISO from OMIM; ISO from ClinVar PMID:10514101
- Gphn (gephyrin): ISO from ClinVar PMID:25741868

Identifier: DOID:0060696
Synonyms: GLRA1-related condition; hereditary hyperekplexia 1; HKPX1
Parent terms: is a autosomal dominant disease; is a autosomal recessive disease; is a hyperekplexia
